# atransferrinemia

Organism: Homo sapiens
Source: Harmonizome dataset DISEASES Text-mining Gene-Disease Association Evidence Scores
Set type: disease
Association: gene-disease associations from automated text-mining of biomedical literature
Measurement: association by text-mining

OMIM mapping confirmed by DO. [SN]. (Human Disease Ontology, DOID_0050649)

Genes (18):
- TF (transferrin)
- HEPH (hephaestin)
- TFR2 (transferrin receptor 2)
- HJV (hemojuvelin BMP co-receptor)
- HAMP (hepcidin antimicrobial peptide)
- PANK2 (pantothenate kinase 2)
- HFE (homeostatic iron regulator)
- ALAS2 (5'-aminolevulinate synthase 2)
- SLC40A1 (solute carrier family 40 member 1)
- BCS1L (BCS1 ubiquinol-cytochrome c reductase complex chaperone)
- SLC11A2 (solute carrier family 11 member 2)
- FTL (ferritin light chain)
- FTH1 (ferritin heavy chain 1)
- TFRC (transferrin receptor)
- FXN (frataxin)
- CP (ceruloplasmin)
- HP (haptoglobin)
- HPR (haptoglobin-related protein)
